Organism: Danio rerio
Source: Alliance of Genome Resources disease annotations
Evidence codes: IEA electronic annotation

Associated genes (1):
- duox (dual oxidase): implicated via orthology, IEA based on DUOX2 (Hsa)

Disease: thyroid dyshormonogenesis 6
A familial thyroid dyshormonogenesis that has material basis in homozygous or compound heterozygous mutation in DUOX2 on chromosome 15q21.1.
Identifier: DOID:0112189
Synonyms: congenital hypothyroidism due to dyshormonogenesis 6; DUOX2-RELATED CONDITION; DUOX2-RELATED DISORDERS; genetic defect in thyroid hormonogenesis 6; TDH6
Parent terms: is a autosomal recessive disease; is a familial thyroid dyshormonogenesis
